Organism: Homo sapiens
Source: Harmonizome dataset HMDB Metabolites of Enzymes
Set type: metabolite
Association: protein-metabolite associations by manual literature curation
Measurement: association by literature curation

Genes (24):
CYP19A1, CYP1A1, CYP1A2, CYP1B1, CYP2A13, CYP2A6, CYP2A7, CYP2B6, CYP2C18, CYP2C19, CYP2C8, CYP2C9, CYP2D6, CYP2E1, CYP2F1, CYP2J2, CYP2S1, CYP3A4, CYP3A43, CYP3A5, CYP3A7, CYP4B1, CYP4X1, CYP4Z1

Gene list: 19-Oxoandrost-4-ene-3,17-dione
Link: http://www.hmdb.ca/metabolites/HMDB06768
